Organism: Homo sapiens
Source: Enrichr library Virus-Host PPI P-HIPSTer 2020
Set type: human proteins that interact, or are predicted to interact, with a virus or viral protein
Resource: http://phipster.org/

Genes (55):
- ARHGEF11 (Rho guanine nucleotide exchange factor 11)
- ARHGEF4 (Rho guanine nucleotide exchange factor 4)
- ARRB2 (arrestin beta 2)
- BAG3 (BAG cochaperone 3)
- BRCA1 (BRCA1 DNA repair associated)
- CD8A (CD8 subunit alpha)
- DAAM1 (dishevelled associated activator of morphogenesis 1)
- DIAPH1 (diaphanous related formin 1)
- DOT1L (DOT1 like histone lysine methyltransferase)
- DTX3 (deltex E3 ubiquitin ligase 3)
- EGFR (epidermal growth factor receptor)
- ELAVL1 (ELAV like RNA binding protein 1)
- ENAH (ENAH actin regulator)
- EP300 (EP300 lysine acetyltransferase)
- ESR1 (estrogen receptor 1)
- EVL (Enah/Vasp-like)
- EZR (ezrin)
- FASLG (Fas ligand)
- FBXO11 (F-box protein 11)
- FMNL1 (formin like 1)
- FN1 (fibronectin 1)
- GRAPL (GRB2 related adaptor protein like)
- GRB2 (growth factor receptor bound protein 2)
- GSK3B (glycogen synthase kinase 3 beta)
- HSP90AA1 (heat shock protein 90 alpha family class A member 1)
- HSP90AB1 (heat shock protein 90 alpha family class B member 1)
- HSPA5 (heat shock protein family A (Hsp70) member 5)
- ITGA4 (integrin subunit alpha 4)
- KIR3DS1 (killer cell immunoglobulin like receptor, three Ig domains and short cytoplasmic tail 1)
- LILRB1 (leukocyte immunoglobulin like receptor B1)
- MEX3C (mex-3 RNA binding family member C)
- MSN (moesin)
- NPM1 (nucleophosmin 1)
- PDE4D (phosphodiesterase 4D)
- PFAS (phosphoribosylformylglycinamidine synthase)
- PRSS1 (serine protease 1)
- PRSS3 (serine protease 3)
- PRSS3P2 (PRSS3 pseudogene 2)
- RAPH1 (Ras association (RalGDS/AF-6) and pleckstrin homology domains 1)
- SH3RF3 (SH3 domain containing ring finger 3)
- SH3YL1 (SH3 and SYLF domain containing 1)
- SLA2 (Src like adaptor 2)
- SNRPE (small nuclear ribonucleoprotein polypeptide E)
- SRC (SRC proto-oncogene, non-receptor tyrosine kinase)
- SRPK2 (SRSF protein kinase 2)
- STAT1 (signal transducer and activator of transcription 1)
- STAT3 (signal transducer and activator of transcription 3)
- SUMO2 (small ubiquitin like modifier 2)
- TARS1 (threonyl-tRNA synthetase 1)
- TP53 (tumor protein p53)
- TRIB3 (tribbles pseudokinase 3)
- VCAM1 (vascular cell adhesion molecule 1)
- VCP (valosin containing protein)
- WASF1 (WASP family member 1)
- YLPM1 (YLP motif containing 1)

Gene set: Norovirus Hu/GII.4/NIHIC1.13/2012/USA protein p48 (gene: POL)
